# AT3G10580 binding targets

Organism: Arabidopsis thaliana
Source: Plant Cistrome DAP-seq (O'Malley et al. 2016)
Assay: DAP-seq on native, methylated leaf genomic DNA
Peaks: 164
Target rule: peak summit from 1,000 bp upstream to 200 bp downstream of the gene start

Genes with a peak near their start (51):
ACS4, ASD1, AT1G07985, AT1G12310, AT1G12320, AT1G23390, AT1G68140, AT1G72060, AT2G01010, AT2G01023, AT2G08986, AT2G09388, AT2G09838, AT2G11778, AT2G22821, AT2G32788, AT3G22210, AT3G23080, AT3G30768, AT3G30769, AT3G30770, AT3G41761, AT3G41979, AT3G42380, AT4G17940,
AT4G20390, AT4G21920, AT4G26288, AT5G06370, AT5G06380, AT5G24210, AT5G24890, AT5G27850, AT5G35480, AT5G44080, AT5G47290, AT5G47300, AT5G57250, AT5G63250, AT5G63260, AT5G63520, BGAL7, CRLK1, ECIP1, ERF73, GRF2, KELP, MRU1, NF-YC10, SDC,
TPS8

Family: MYBrelated
Product: Homeodomain-like superfamily protein
GEO sample: GSM1925495
